Organism: Rattus norvegicus
Source: Alliance of Genome Resources disease annotations
Evidence codes: IEA electronic annotation

Associated genes (10):
- F7 (coagulation factor VII): marker via orthology, IEA based on F7 (Hsa)
- Serping1 (serpin family G member 1): marker via orthology, IEA based on SERPING1 (Hsa)
- Plg (plasminogen): implicated via orthology, IEA based on PLG (Hsa)
- F2 (coagulation factor II, thrombin): marker via orthology, IEA based on F2 (Hsa)
- Hs3st6 (heparan sulfate-glucosamine 3-sulfotransferase 6): implicated via orthology, IEA based on HS3ST6 (Hsa)
- Kng2l1 (kininogen 2-like 1): implicated via orthology, IEA based on KNG1 (Hsa)
- Angpt1 (angiopoietin 1): implicated via orthology, IEA based on ANGPT1 (Hsa)
- Myof (myoferlin): implicated via orthology, IEA based on MYOF (Hsa)
- F12 (coagulation factor XII): marker via orthology, IEA based on F12 (Hsa) | implicated via orthology, IEA based on F12 (Hsa)
- Kng1 (kininogen 1): implicated via orthology, IEA based on KNG1 (Hsa)

Disease: hereditary angioedema
An angioedema that is characterized by recurrent episodes of severe swelling of the skin and mucous membranes.
Identifier: DOID:14735
Synonyms: HAE; HANE; hereditary angioedemas; hereditary angioneurotic edema; hereditary angioneurotic edemas
Parent terms: is a autosomal dominant disease; is a angioedema
Child terms with annotated genes: hereditary angioedema 1 (1); hereditary angioedema 3 (1)
